Organism: Homo sapiens
Source: miEAA, miRPathDB Reactome mature

microRNAs (35):
hsa-miR-138-5p, hsa-miR-214-3p, hsa-miR-22-3p, hsa-miR-181a-5p, hsa-miR-423-3p, hsa-miR-27a-3p, hsa-miR-518c-3p, hsa-miR-505-5p, hsa-miR-200b-3p, hsa-miR-708-5p, hsa-miR-550a-3p, hsa-miR-15a-5p, hsa-miR-155-5p, hsa-miR-330-3p, hsa-miR-6069, hsa-miR-1203, hsa-miR-3180, hsa-miR-181b-5p, hsa-miR-487b-3p, hsa-miR-494-3p, hsa-miR-3196, hsa-miR-633, hsa-miR-3180-3p, hsa-miR-200c-5p, hsa-miR-200c-3p,
hsa-miR-6816-5p, hsa-miR-30c-5p, hsa-miR-19a-3p, hsa-miR-128-1-5p, hsa-miR-429, hsa-miR-5003-5p, hsa-miR-16-5p, hsa-miR-9-3p, hsa-miR-19b-3p, hsa-miR-29c-3p

microRNA set: Regulation of PTEN gene transcription
